HMGA1 (high mobility group AT-hook 1)
Homo sapiens, ChEA3 tissue library, innate immunity

Content: genes co-expressed with the factor in samples of this tissue

Co-expressed genes (299):
NTSR1, PRAME, MAGEB2, INAVA, OTX1, SYNJ2, SATB2, HMGA1P1, MTND2P28, SPRY2, PCDHGA11, MEF2D, PRR32, AGT, SZT2, SLC20A1, NFYC, CITED4, CYP19A1, XAGE1A, CAP1, COL9A2, DUSP7, PHLDA1, OLIG2,
NKX2-4, UCN2, ZFP69B, PPP1R2P4, SP9, SHOX2, DMRT2, ZMPSTE24, NOMO1, XRCC1, XAGE1B, FGFRL1, IRGQ, ZNF280A, SQLE, TRERF1, FOXE1, NKX6-1, PTPN7, KNOP1P1, PINLYP, C3orf80, PTGS1, MPZ, DYNLT5,
PRRC2A, APOC2, RARG, NBPF4, AL589743.1, YBX1P1, CCL21, FOXL2, SMAP2, ARAP3, ROBO4, ALG1L13P, RFX8, CSPG4P13, DCAF12L1, FOXJ3, SPNS2, DUXAP9, CTD-2620I22.2, MT-ND1, DOT1L, RASGRF1, TMTC1, SPA17, WT1,
KCNQ4, RTL3, TWIST1, LANCL3, NT5C1A, BARX1, RP11-726G23.10, AC255361.1, ITGA5, YBX1, SAMD4B, B4GALT3, PKDCC, BMP8B, ISM1, SHANK1, SLC22A31, TMEM158, TUT7, SLC45A3, DMRT3, ERCC1, TDO2, ERF, ADAMTS8,
TGFB1, HIVEP3, SRCAP, SLC17A7, DUSP9, SPATA31F3, DUSP6, UBE2V1, TMT1B, CPNE2, RP11-550F7.1, HDGF, MTSS1, BAG6, PTP4A3, TRPM8, AL365181.1, ZBTB7A, KLHL38, PPFIBP1, ULBP2, POM121, P3H1, CARS1P2, RGS13,
TBL2, SF3B4, KCTD13, ALX4, RP11-685B14.3, PCSK6, SH3RF1, RLF, PABPC4, VAV3, ADAMTS15, AR, CSPG4, AP3D1, TRIB1, SETD1A, RP11-299H22.3, EP400, LASP1, TRIT1, PPT1, ADAM17, STK10, TBX18, CTC-471F3.5,
SLC20A2, RP11-201K10.3, SRRM5, MT-CO2, ERMAP, MLNR, FAM86B3P, MAP2K7, PPAN-P2RY11, FBRS, CES2, BRD2, FAM91A3P, MYEOV, MT-ND2, GLUD2, SRF, WDR26, NOMO2, NOL6, ZNF697, MEIOB, CDH24, SEC16A, RP5-1052I5.2,
ABCC6, MID1IP1, SRP72, ISL2, DOCK5, FBXL13, RP11-3J10.7, MBD6, SLC9A1, MT-ND4, ZFP69, RP11-641D5.1, RTN4RL2, SACK1H, RP11-274B21.2, CTPS1, PEX5L, GGTLC4P, UBALD1, RAD23A, ATXN2L, LOXHD1, SPATA31F2P, PRR16, PAQR5,
RPF2, CICP16, SP1, ADCY8, APOC4-APOC2, EXO5, ABC13-47488600E17.1, SLC12A6, RPS6KA2, UBAP2L, HYOU1, DAZAP1, NXF3, SYVN1, SPDYE6, CASS4, RP11-206L10.2, RP3-342P20.2, BRPF1, RP11-488L18.4, DUXAP8, VASP, USP2, ZYX, CMTM1,
RAC2, CFAP58, GPATCH4, FBXO46, MSL3B, SLC35F2, RPS6KA1, SPATA9, RAVER1, HSPE1P3, ARHGEF2, HOXA1, ISG20L2, MBP, HMGN2P6, CNOT3, ATF6B, STX1A, CHSY1, FAM157A, KCNIP2, BRD4, SLC39A14, OXCT2, MTATP6P1,
SPOCD1, GNRHR2P1, PRR12, FOXP4, MAP3K7CL, GSK3A, KMT2D, KRR1, NBPF6, RP11-384K6.6, ZNF684, SRPRA, RPL32P3, ATP8B2, DHX34, RP11-347H15.1, MAK16, MFSD2A, PPARD, KHDC4, BNIP3P6, COX6A1P2, GIPC3, LA16C-60H5.7, VSIG2,
LRIF1, PPRC1, PPP6R1, STT3A, CIC, CIMAP1C, ADM2, MLXIPL, KMT2B, LRRC3B, STK38L, PACSIN2, ALKAL1, LAT, CEP85, ZNF804A, GATAD2A, NBEAL1, USP36, BHLHE22, IPCEF1, ATF4, OGG1, CARD8
